ZBTB7C human tf ARCHS4 coexpression
Homo sapiens, Enrichr library ARCHS4 TFs Coexp

Set type: genes whose expression correlates most with the named gene across public RNA-seq samples
Resource: http://amp.pharm.mssm.edu/archs4

Genes (299):
ABCA13 ADH1C ADH7 AGR2 AGR3 AHCYL2 ALDH3A1 ALDH3B1 ALDH3B2 ALOX15 AMY1C APOBEC4 AQP3 AQP5 AQP8 ARHGAP32 ARHGAP39 ARHGEF16 ASPRV1 ATP10B ATP2C2 ATP8B1 B3GNT3 B4GALNT3 BAIAP2
BAIAP2L1 BEST4 BICDL2 BPIFA1 BPIFB1 C11orf16 C11orf97 C1orf87 C7orf57 C9orf152 CABCOCO1 CACNG6 CALML3 CAPN5 CAPN9 CAPS CAPSL CASZ1 CCDC146 CCDC17 CCDC170 CCDC187 CCDC190 CCDC33 CCDC78
CD164L2 CD9 CDC42BPG CDHR3 CDS1 CDX2 CEACAM7 CELSR1 CEP170B CERS3 CFAP100 CFAP126 CFAP141 CFAP157 CFAP184 CFAP263 CFAP43 CFAP44 CFAP45 CFAP46 CFAP52 CFAP57 CFAP65 CFAP70 CFAP73
CFAP77 CFAP90 CFAP91 CGN CHP2 CHST9 CIBAR2 CIMIP1 CIMIP2B CLCA4 CLDN23 CLDN3 CLDN4 CLDN7 CLIC6 CLMN CLXN CMTM4 CNGA4 CR392000.1 CRACDL CROCC CROCC2 CST6 CTNND1
CWH43 CXCL14 CXCL17 CYP2B7P CYP2F1 CYP4B1 DCDC2B DHRS9 DLEC1 DNAAF1 DNAAF3 DNAAF8 DNAH10 DNAH12 DNAH2 DNAH3 DNAH5 DNAH9 DNAI1 DNAI2 DNALI1 DRC1 DRC3 DRC7 DTHD1
DUOX1 DUOXA1 ECRG4 ECT2L EHF ELF3 ENDOU EPB41L4B EPS8L1 ERICH3 ERN2 EVPL EYA2 FA2H FAM216B FAM3D FAM81B FANK1 FCGBP FHAD1 FOXJ1 FUT3 FXYD3 GALNT12 GAS2L2
GGT6 GNA11 GOLM1 GPA33 GPR15LG HOATZ HR HS3ST6 HSD11B2 HYDIN IFT140 INAVA IRF6 JUP KATNIP KIAA1671 KIF19 KLF5 KRT77 LAD1 LDLRAD1 LGALS4 LOC102723475 LORICRIN LRRC10B
LRRC23 LRRC46 LRRC71 LY6D LY6G6C LYPD3 LYPD8 MAP3K19 MAPK15 MFSD6 MISP MORN5 MPZL2 MS4A12 MS4A8 MSMB MST1R MUC1 MUC15 MUC20 MUC4 MUC5AC MYH14 MYO1D MYO5B
NCCRP1 NECTIN4 NEURL1B NHSL3 NWD1 NXPE1 NXPE4 ODAD1 PAX9 PERP PIGR PKP3 PLA2G4F PLEKHA7 PLEKHG7 PLEKHS1 POF1B PPL PRDX5 PROM2 PRR15 PRR15L PRR29 PRSS22 PSAPL1
PSCA PTK6 RAB25 RAPGEFL1 RBM47 ROPN1L RP11-467J12.4 RRAD RSPH1 RSPH4A SACK1E SAXO2 SCGB1A1 SCNN1A SCNN1B SDCBP2 SDR16C5 SELENBP1 SERINC2 SERPINB3 SH3RF2 SHROOM3 SLC22A23 SLC26A2 SLC26A3
SLC44A4 SLC9A3 SLPI SLURP1 SMPD3 SNTN SPAG17 SPAG6 SPATA18 SPEF1 SPINK5 SPINT1 SPRR4 ST14 ST6GALNAC1 STOML3 TACSTD2 TEKT1 TEKT4 TFCP2L1 TFF3 TJP3 TMC4 TMEM125 TMEM184A
TMEM190 TMEM231 TMEM54 TMPRSS4 TP73 TPPP3 TRAK1 TRIM29 TRPV4 TSPAN8 TTC29 TTLL10 TUBA4B TUBB4B UBXN10 VILL VSIG2 VWA3B WDR38 WFDC2 WFDC6 ZDHHC1 ZMYND10 ZNF750
